renal sodium ion transport
Canis lupus familiaris, Gene Ontology annotations

The directed movement of sodium ions (Na+) by the renal system.

Identifier: GO:0003096
Parent terms: is a renal system process; is a sodium ion transport
Child terms with annotated genes: renal sodium ion absorption (9)
Aspect: biological process
Evidence codes: IEA electronic annotation

Genes annotated directly (1):
- WNK4 (WNK lysine deficient protein kinase 4): involved in, IEA

Further genes annotated to more specific terms (8):
KCNQ1 EDNRA SLC12A3 OXSR1 STK39 EDNRB EDN1 KLHL3
